adult antennal lobe projection neuron VC1 lPN
Drosophila melanogaster, FlyBase phenotype annotations (phenotypic class, or the anatomical structure affected)

Adult uniglomerular antennal lobe projection neuron from the ALl1 dorsal hemilineage with dendrites that mainly innervate antennal lobe glomerulus VC1 (Bates et al., 2020). It connects to the mushroom body and lateral horn via the inner antennocerebral tract (medial antennal lobe tract) (Lin et al., 2012). There is around one of these per hemisphere, it fasciculates with the medial antennal lobe tract and it is cholinergic (Bates et al., 2020).

Identifier: FBbt:00007476
Synonyms: iACT (VC1); mALT (VC1); VC1 lPN; VC1_lPN
Parent terms: is a adult uniglomerular antennal lobe projection neuron lPN; is a adult olfactory projection neuron; is a antennal lobe projection neuron to mushroom body; is a adult antennal lobe projection neuron to lateral horn; is a adult cholinergic neuron; is a medial antennal lobe tract projection neuron

Genes whose perturbation gives this phenotype (2):
- chinmo (Chronologically inappropriate morphogenesis): chinmo<1> (somatic clone) PMID:23185131
- caps (capricious): caps<C28fs> PMID:19915565
